# neuroendocrine carcinoma

Organism: Mus musculus
Source: Alliance of Genome Resources disease annotations
Evidence codes: IEA electronic annotation

A carcinoma that derives from neuroendocrine cells.

Associated genes (1):
- Eno2 (enolase 2, gamma neuronal): marker via orthology, IEA based on ENO2 (Hsa)

Further genes annotated to more specific terms (51):
Hbb-b1, Cdkn1b, Fat1, Apoc3, Chrna5, Atrx, Ccnd1, Rictor, Fgfr3, Csf1r, Max, Prlr, Chrna9, Hbb-bt, Chrna3, Skp2, Xpo5, Kdm6a, Dnmt3b, Hbb-bs, Ret, Trp73, Apoa1, Hbb-bh2, Foxa1,
Mthfr, Grp, Acvr1b, Lamc2, Trpa1, Spa17, Lama3, Mtor, Cyp24a1, Pbrm1, Bcl2, Cd68, Atm, Chrnb4, Itgb1, E2f1, Pik3r1, Rad52, Hbb-b2, Axin2, Hspa1b, Kmt2d, Eef2, Ptk2, Rarb,
Lamb3

Identifier: DOID:1800
Synonyms: neuroendocrine carcinomas
Parent terms: is a neuroendocrine tumor; is a carcinoma
Child terms with annotated genes: Merkel cell carcinoma (3); lung small cell carcinoma (46); Medullary Carcinomas (2)
